Organism: Xenopus laevis
Source: Gene Ontology annotations
Aspect: molecular function
Evidence codes: IEA electronic annotation

Genes annotated directly (2):
- pcyox1.L: enables, IEA
- pcyox1l.L: enables, IEA

GO term: prenylcysteine oxidase activity
Catalysis of the reaction: S-prenyl-L-cysteine + O2 + H2O = a prenal + L-cysteine + H2O2.
Identifier: GO:0001735
Parent terms: is a oxidoreductase activity, acting on a sulfur group of donors, oxygen as acceptor
